Organism: Homo sapiens
Source: DisGeNET, all sources
Class: Neoplastic Process

Score 0.3 or more (2):
- NF1 (neurofibromin 1)
- SUZ12 (SUZ12 polycomb repressive complex 2 subunit)

Score 0.1 to 0.3 (10):
- KIT (KIT proto-oncogene, receptor tyrosine kinase)
- NF2 (NF2, moesin-ezrin-radixin like (MERLIN) tumor suppressor)
- SPRED1 (sprouty related EVH1 domain containing 1)
- CDKN2A (cyclin dependent kinase inhibitor 2A)
- PDGFB (platelet derived growth factor subunit B)
- SDHB (succinate dehydrogenase complex iron sulfur subunit B)
- SDHC (succinate dehydrogenase complex subunit C)
- SMARCB1 (SWI/SNF related BAF chromatin remodeling complex subunit B1)
- TP53 (tumor protein p53)
- SUFU (SUFU negative regulator of hedgehog signaling)

Score below 0.1, mostly text-mined (113):
- EGFR (epidermal growth factor receptor)
- PDGFRA (platelet derived growth factor receptor alpha)
- S100B (S100 calcium binding protein B)
- EGF (epidermal growth factor)
- NRG1 (neuregulin 1)
- MDK (midkine)
- S100A1 (S100 calcium binding protein A1)
- VEGFA (vascular endothelial growth factor A)
- SMUG1 (single-strand-selective monofunctional uracil-DNA glycosylase 1)
- CCND1 (cyclin D1)
- BRAF (B-Raf proto-oncogene, serine/threonine kinase)
- CTNNB1 (catenin beta 1)
- FGF2 (fibroblast growth factor 2)
- FN1 (fibronectin 1)
- MDM2 (MDM2 proto-oncogene)
- PDGFRB (platelet derived growth factor receptor beta)
- SOX9 (SRY-box transcription factor 9)
- STAT3 (signal transducer and activator of transcription 3)
- TOP2A (DNA topoisomerase II alpha)
- CDKN2B-AS1 (CDKN2B and CDKN2A antisense cis and trans regulatory RNA 1)
- ALDH1A1 (aldehyde dehydrogenase 1 family member A1)
- AR (androgen receptor)
- ATM (ATM serine/threonine kinase)
- ATRX (ATRX chromatin remodeler)
- RUNX1 (RUNX family transcription factor 1)
- CD38 (CD38 molecule)
- CD44 (CD44 molecule (IN blood group))
- CDK4 (cyclin dependent kinase 4)
- CDKN1B (cyclin dependent kinase inhibitor 1B)
- CDKN2B (cyclin dependent kinase inhibitor 2B)
- CNP (2',3'-cyclic nucleotide 3' phosphodiesterase)
- COL3A1 (collagen type III alpha 1 chain)
- CSF1 (colony stimulating factor 1)
- DCX (doublecortin)
- DUSP5 (dual specificity phosphatase 5)
- EFNA3 (ephrin A3)
- EPHB2 (EPH receptor B2)
- ERBB2 (erb-b2 receptor tyrosine kinase 2)
- EVI2B (ecotropic viral integration site 2B)
- EZH2 (enhancer of zeste 2 polycomb repressive complex 2 subunit)
- MLANA (melan-A)
- FOLH1 (folate hydrolase 1)
- GEM (GTP binding protein overexpressed in skeletal muscle)
- GHSR (growth hormone secretagogue receptor)
- CXCR3 (C-X-C motif chemokine receptor 3)
- GSTP1 (glutathione S-transferase pi 1)
- HGF (hepatocyte growth factor)
- IFI27 (interferon alpha inducible protein 27)
- IFNA2 (interferon alpha 2)
- CXCL10 (C-X-C motif chemokine ligand 10)
- LEP (leptin)
- MMP13 (matrix metallopeptidase 13)
- MVD (mevalonate diphosphate decarboxylase)
- NGF (nerve growth factor)
- SERPINE1 (serpin family E member 1)
- PDGFA (platelet derived growth factor subunit A)
- PGR (progesterone receptor)
- PLG (plasminogen)
- PMP22 (peripheral myelin protein 22)
- PPARD (peroxisome proliferator activated receptor delta)
- PRKAR1A (protein kinase cAMP-dependent type I regulatory subunit alpha)
- MAPK1 (mitogen-activated protein kinase 1)
- MAPK3 (mitogen-activated protein kinase 3)
- PSMD9 (proteasome 26S subunit, non-ATPase 9)
- PTEN (phosphatase and tensin homolog)
- PTN (pleiotrophin)
- PTPN11 (protein tyrosine phosphatase non-receptor type 11)
- RASA1 (RAS p21 protein activator 1)
- CCL2 (C-C motif chemokine ligand 2)
- CXCL12 (C-X-C motif chemokine ligand 12)
- SMARCA2 (SWI/SNF related BAF chromatin remodeling complex subunit ATPase 2)
- SOAT1 (sterol O-acyltransferase 1)
- SST (somatostatin)
- AURKA (aurora kinase A)
- SYK (spleen associated tyrosine kinase)
- CNTN2 (contactin 2)
- TGFA (transforming growth factor alpha)
- TGFB1 (transforming growth factor beta 1)
- NKX2-1 (NK2 homeobox 1)
- TLE1 (TLE family member 1, transcriptional corepressor)
- VDR (vitamin D receptor)
- WT1 (WT1 transcription factor)
- CXCR4 (C-X-C motif chemokine receptor 4)
- FGF23 (fibroblast growth factor 23)
- HMGA2 (high mobility group AT-hook 2)
- EED (embryonic ectoderm development)
- RGS6 (regulator of G protein signaling 6)
- SPRY1 (sprouty RTK signaling antagonist 1)
- CIB1 (calcium and integrin binding 1)
- ZNRD2 (zinc ribbon domain containing 2)
- DCTN6 (dynactin subunit 6)
- NES (nestin)
- SNF8 (SNF8 subunit of ESCRT-II)
- KANK1 (KN motif and ankyrin repeat domains 1)
- BRD4 (bromodomain containing 4)
- PDCD4 (programmed cell death 4)
- CD274 (CD274 molecule)
- TMED7 (transmembrane p24 trafficking protein 7)
- ADAP2 (ArfGAP with dual PH domains 2)
- ARID1B (AT-rich interaction domain 1B)
- AZIN2 (antizyme inhibitor 2)
- THSD7A (thrombospondin type 1 domain containing 7A)
- GADL1 (GAD like acidic amino acid decarboxylase 1)
- TICAM2 (TIR domain containing adaptor molecule 2)
- MIR10B (microRNA 10b)
- MIR21 (microRNA 21)
- MIR210 (microRNA 210)
- MIR34A (microRNA 34a)
- MIR339 (microRNA 339)
- CCR2 (C-C motif chemokine receptor 2)
- TMED7-TICAM2 (TMED7-TICAM2 readthrough)
- H3P23 (H3 histone pseudogene 23)
- H3P10 (H3 histone pseudogene 10)

Disease: neurofibroma
UMLS: C0027830
